Disease: nephrogenic syndrome of inappropriate antidiuresis
Species: Mus musculus
Database: Alliance of Genome Resources disease annotations
Description: A renal tubular transport disease characterized by inappropriate antidiuretic hormone secretion resulting in inability to excrete a free water load, inappropriately concentrated urine, and undetectable or low plasma arginine vasopressin levels that has material basis in hemizygous gain-of-function mutation in the AVPR2 gene on chromosome Xq28.
Identifier: DOID:0112121
Synonyms: NSIAD
Parent terms: is a X-linked recessive disease; is a inappropriate ADH syndrome; is a renal tubular transport disease
Evidence codes: IEA electronic annotation

Associated genes (1):
- Avpr2 (arginine vasopressin receptor 2): implicated via orthology, IEA based on AVPR2 (Hsa)
